sex chromosome
Macaca mulatta, Gene Ontology annotations

A chromosome involved in sex determination.

Identifier: GO:0000803
Parent terms: is a chromosome
Child terms with annotated genes: X chromosome (7); Y chromosome (1); sex chromatin (5); XY body (12); inactive sex chromosome (1)
Aspect: cellular component
Evidence codes: IEA electronic annotation

Genes annotated directly (1):
- SMC6 (structural maintenance of chromosomes 6): located in, IEA

Further genes annotated to more specific terms (24):
- PBX4 (PBX homeobox 4)
- PCGF5 (polycomb group ring finger 5)
- SMARCB1 (SWI/SNF related, matrix associated, actin dependent regulator of chromatin, subfamily b, member 1)
- PCGF3 (polycomb group ring finger 3)
- RING1 (ring finger protein 1)
- MACROH2A1 (macroH2A.1 histone)
- PHC1 (polyhomeotic homolog 1)
- SMCHD1 (structural maintenance of chromosomes flexible hinge domain containing 1)
- PLK4 (polo like kinase 4)
- BRCA1 (BRCA1 DNA repair associated)
- MAEL (maelstrom spermatogenic transposon silencer)
- UBE2B (ubiquitin conjugating enzyme E2 B)
- EED (embryonic ectoderm development)
- H2AX (H2A.X variant histone)
- SUZ12 (SUZ12 polycomb repressive complex 2 subunit)
- LRIF1 (ligand dependent nuclear receptor interacting factor 1)
- HSF5 (heat shock transcription factor 5)
- SMARCC1 (SWI/SNF related, matrix associated, actin dependent regulator of chromatin subfamily c member 1)
- ESCO2 (establishment of sister chromatid cohesion N-acetyltransferase 2)
- MACROH2A2 (macroH2A.2 histone)
- RNF2 (ring finger protein 2)
- SIN3B (SIN3 transcription regulator family member B)
- DNMT3A (DNA methyltransferase 3 alpha)
- HNRNPU (heterogeneous nuclear ribonucleoprotein U)
